Organism: Homo sapiens
Source: miEAA, NPInter precursor

microRNAs (3):
hsa-mir-30c-1 hsa-mir-196a-2 hsa-mir-98

microRNA set: CTB-113P19.4
